Organism: Homo sapiens
Source: Harmonizome dataset DisGeNET Gene-Disease Associations
Set type: disease
Association: gene-disease associations curated from genetic association studies
Measurement: genetic association by data aggregation from genome-wide association and other genetic association studies

Genes (14):
IL22 AIRE IL10 IL17F STAT2 NUDT11 CSF2 CLEC7A IL23A IL17A STAT1 CARD9 DOCK8 STAT3

Gene list: Mucocutaneous Candidiasis
Link: https://www.disgenet.org/browser/0/1/0/C0006848
